# ZNF385A (zinc finger protein 385A)

Organism: Homo sapiens
Source: ChEA3 tissue library, endocrine glands
Content: genes co-expressed with the factor in samples of this tissue

Co-expressed genes (300):
RND2 TMEM119 GNG7 TADA3 SLC9A4 AC136289.1 NR1I3 NAGK RPP21 NCF4 MNS1 CORO2A MARCHF9 CCL15 ZC3H12D ISLR2 TRIM39 STOML1 BST1 RPL7P9 TECRP1 BTBD2 WFDC8 FBXW12 PLAC9
NPM3 ATP8B5P SUCLG1 RPL12P7 PLPPR4 AC005740.3 C1orf146 RPL31P50 RP11-465I4.3 NPHS2 PFDN5 RPL12P26 RP11-510I6.2 MS4A7 LZTS2 FAR2P3 PPIAP11 DDX50P1 AC005077.7 PLA2G4E CX3CL1 PRR7 CEP112 AGMO ADAM3A
NR2E1 HCN1 LRRIQ1 MALRD1 EIF4BP2 GCSH CFAP206 AC007679.1 AC013262.1 RP11-603K19.1 IGFLR1 EIF3EP2 RP11-153I24.5 TNNT2 PLPPR2 RPL34 ING2 QPCTL RP11-846F4.6 CYP2B6 RPH3A C12orf43 CD27 ARLN HVCN1
CLSPN SCNM1 GRM6 FAM86DP ACOXL DSTNP2 NTAN1 ANKS3 DTD2 ACTR10 RP11-169L17.3 CCL5 GALNTL5 SLITRK2 RP11-331G2.6 LHX9 TECR RHOXF2 SLIRP-OT1 FAM27E3 PACS2 TRIM41 ATP1B2 UBAC2 RP11-805L22.2
RPL7P23 RPL10P3 KIAA1210 WDR59 ATP5MJ RPL24 RP11-646D13.1 CRYBB2P1 C20orf144 ALKBH6 INPP5E SLC68A1 GCSHP5 KCNE3 TECPR1 CFAP299 PARP11 CIART RP11-77I22.4 CIBAR1P2 NALCN FFAR2 GSG1 HEATR5B MIDEAS
TTLL9 ZNF157 FAAP20 SLC8B1 GP2 TMBIM4 RNF121 GPATCH11 MARCKSL1P2 SPATA32 PLEKHS1 RP5-928E24.4 INSYN1 CMBL RPL36A LRFN3 C5AR1 UGT1A1 BCDIN3D TMEM169 FARSB ITGAD PIDD1 SLC36A3 HAX1
ZNF212 CTSO CTC-281F24.3 PDZD7 ATAD3C ZNF540 KLHL6 SCIMP SNX11 BCORP1 AARS2 DOC2A PDSS2 IRF3 ISG20 ARFRP1 SRSF8 SHANK2 ZNF8 MT-ND6 MED15P9 ZNF268 NOA1 KHDC1 CLVS1
CSF3R PPP1R27 PCDHGA5 BCL11A IQANK1 CDH7 FCN1 ZNF880 IGHVII-30-43 MARVELD3 BRD4 PINLYP SDHAF4 MKNK1 ARPC1B IDO2 SHOX RPS28 RPL12P1 ZNF90 EBPL TNFAIP8 BRF1 RPL34P31 LIN28B
P2RX5-TAX1BP3 GPR82 KCNAB3 RAB36 RPP14 BSND BNIP3P23 FAM110B ATP5MC2 RAB11B RP1-15D7.1 APBA2 NIPAL1 RNASEK SLC35F1 DTD1 ATF6B VWA5B1 ZNF576 NSUN3 GPR85 TANGO2 AACS MYO3B FAM110D
AJUBA RP11-798K23.3 RP11-24B13.2 NDUFA3P4 TGFB1I1 RP11-101K23.1 TRMT2B FAM221A ATP5F1E RP4-569D19.5 MTHFD2P1 EMC10 CATSPERB ATP5F1EP2 MICB SPN CCR4 RPS4XP23 TRBV7-1 LSR AL354828.2 XXBAC-BPGBPG34I8.1 FANCC ZNF843 LYPD3
PFAS TTLL7 CDYL CARD19 RP11-229P13.2 ZNF876P RAMP2 RP11-216P16.6 ZNF724 BRIP1 RPL34P27 RP11-697E2.10 TRBJ2-3 MAN1C1 AC016700.6 EPN1 PAEP CRYBA4 XKR4 RP11-848P1.7 SLC35B4 RPS12 ZNF665 ATP5F1D RP1-241P17.7
LOC401913 ZNF500 ZNF260 RP11-288E14.2 CBX3P7 AC016629.7 TMC4 CCDC150 OR2S1P FAM227B RP1-159A19.3 MNT ZYG11A PARPBP NOL9 COG1 STK40 PPIL3 THEM7P KCNMB4 BNIP3P34 NUP43 DNM1P17 PRXL2C CTC-512J14.1
